GO0032332 positive regulation of chondrocyte differentiation
Rattus norvegicus, miEAA, miRWalk GO mature

microRNAs (3):
rno-miR-23b-3p rno-miR-27a-3p rno-miR-499-5p
